Compounds and their targets, Probes & Drugs
Organism: Homo sapiens

OLIGOMYCIN A: SLCO1B3 (cellular pActivity 6.36); SLCO1B1 (cellular pActivity 6.6)
PROSTAGLANDIN D1: SLCO2A1 (cellular pActivity 6.79)
LATANOPROST ACID: SLCO2A1 (cellular pActivity 6.83); PTGFR (agonist; biochemical pActivity 8.6; cellular pActivity 7.85)
PGH2: SLCO2A1 (cellular pActivity 7.42)
bromocresol green: SLCO2A1 (inhibitor; biochemical pActivity 5.44; cellular pActivity 5.44)
SILICRISTIN: SLCO2B1 (cellular pActivity 5.44); SLCO1B1 (cellular pActivity 5.05); SLCO1B3 (cellular pActivity 4.44)
verlukast: SLCO2B1 (inhibitor; biochemical pActivity 5.55); CYSLTR1 (antagonist; biochemical pActivity 8.04); ABCC1 (cellular pActivity 5.55)
(R)-DNMDP: SLFN12 (biochemical pActivity 6.62); PDE3B (biochemical pActivity 6.75); PDE3A (biochemical pActivity 7.5)
PRT3789: SMARCA2 (binding agent)
YD54: SMARCA2 (binding agent)
GNE-235: SMARCA2 (binding agent; biochemical pActivity 5.22); SMARCA4 (biochemical pActivity 5.0); PBRM1 (binding agent; biochemical pActivity 5.68)
NI-198: SMARCA2 (biochemical pActivity 4.11)
BRM/BRG1 ATP Inhibitor-2: SMARCA2 (biochemical pActivity 4.45); SMARCA4 (biochemical pActivity 4.24)
PD128012: SMARCA2 (biochemical pActivity 6.58; cellular pActivity 6.58); SMARCA4 (cellular pActivity 6.38); PBRM1 (cellular pActivity 6.91)
PROTAC SMARCA2/4 degrader-38: SMARCA2 (biochemical pActivity 6.6); SMARCA4 (biochemical pActivity 6.57)
SMARCA-BD ligand 1 for PROTAC: SMARCA2 (biochemical pActivity 6.79); PBRM1 (biochemical pActivity 7.58); SMARCA4 (biochemical pActivity 6.59)
PD216599: SMARCA2 (biochemical pActivity 7.14; cellular pActivity 10.05); VHL (biochemical pActivity 8.47); SMARCA4 (biochemical pActivity 6.97; cellular pActivity 8.31)
FHT-1204: SMARCA2 (biochemical pActivity 8.4; cellular pActivity 7.82); SMARCA4 (biochemical pActivity 8.4; cellular pActivity 6.87)
PD216369: SMARCA2 (cellular pActivity 5.86)
PD215575: SMARCA2 (cellular pActivity 6.07)
PD215532: SMARCA2 (cellular pActivity 6.17); SMARCA4 (cellular pActivity 6.23)
PD215581: SMARCA2 (cellular pActivity 6.33)
PD215528: SMARCA2 (cellular pActivity 6.34)
PD215577: SMARCA2 (cellular pActivity 6.42)
PD215579: SMARCA2 (cellular pActivity 6.43)
PD215530: SMARCA2 (cellular pActivity 6.5)
PD215500: SMARCA2 (cellular pActivity 6.87)
PD215498: SMARCA2 (cellular pActivity 6.88); SMARCA4 (cellular pActivity 6.33)
PD215573: SMARCA2 (cellular pActivity 6.95)
PD215571: SMARCA2 (cellular pActivity 7.0)
PD215567: SMARCA2 (cellular pActivity 7.02)
PD215518: SMARCA2 (cellular pActivity 7.02); SMARCA4 (cellular pActivity 7.04)
AU-15330: SMARCA2 (cellular pActivity 7.07)
PD215522: SMARCA2 (cellular pActivity 7.15); SMARCA4 (cellular pActivity 7.12)
PD155456: SMARCA2 (cellular pActivity 7.24); VHL (cellular pActivity 7.24); SMARCA4 (cellular pActivity 7.6)
PD155454: SMARCA2 (cellular pActivity 7.26); VHL (cellular pActivity 7.26); SMARCA4 (cellular pActivity 7.48)
PD128013: SMARCA2 (cellular pActivity 7.43)
PD215524: SMARCA2 (cellular pActivity 7.43); SMARCA4 (cellular pActivity 7.28)
PROTAC SMARCA2 degrader-8: SMARCA2 (cellular pActivity 7.55)
PD215540: SMARCA2 (cellular pActivity 7.6)
